Relations of Homo sapiens KLHL30 in MSigDB transcription factor motif sets, through Pathway Commons

KLHL30 has its expression controlled by TCF3.